abnormal inner ear vestibular sensory neuron innervation pattern
Mus musculus, Mouse Genome Informatics, Mammalian Phenotype annotations of single-gene genotypes

any anomaly in the placement, morphology or number sensory nerve fibers in the vestibule of the inner ear

Identifier: MP:0014490
Synonyms: abnormal inner ear vestibular sensory neuron projections; abnormal inner ear vestibule sensory neuron innervation pattern
Parent terms: is a abnormal inner ear vestibule morphology; is a abnormal sensory neuron innervation pattern

Genes whose perturbation gives this phenotype (3):
- Bdnf (brain derived neurotrophic factor): Bdnf<tm1Gdy>/Bdnf<tm1Gdy> PMID:8674435; Bdnf<tm1Jae>/Bdnf<tm1Jae> PMID:12620975; Bdnf<tm1(Ntf3)Pern>/Bdnf<tm1(Ntf3)Pern> PMID:12620975
- Chd7 (chromodomain helicase DNA binding protein 7): Chd7<Gt(S20-7E1)Sor>/Chd7<+> PMID:17701983
- Ntrk2 (neurotrophic tyrosine kinase, receptor, type 2): Ntrk2<tm1Bbd>/Ntrk2<tm1Bbd> PMID:7588071; Ntrk2<tm1Kln>/Ntrk2<tm1Kln> PMID:11877382; Ntrk2<tm1Bbd>/Ntrk2<tm1Kln> PMID:12925599
